# neural plate axis specification

Organism: Homo sapiens
Source: Gene Ontology annotations
Aspect: biological process
Evidence codes: IEA electronic annotation; ISS sequence or structural similarity

The pattern specification process in which the axes of the nervous system are established.

Genes annotated directly (1):
- PTCH1 (patched 1): involved in, ISS; IEA

Identifier: GO:0021997
Parent terms: is a embryonic axis specification; part of neural plate development; part of neural plate pattern specification
